Gene list: Acute Monoblastic Leukemia
Species: Homo sapiens
Database: Harmonizome dataset DisGeNET Gene-Disease Associations
Link: https://www.disgenet.org/browser/0/1/0/C0457334
Set type: disease
Association: gene-disease associations curated from genetic association studies
Measurement: genetic association by data aggregation from genome-wide association and other genetic association studies

Genes (33):
ACHE ASXL1 AURKA AURKB CBL CD44 CDK5R1 CREBBP EIF4E FANCB FLT3 GPHN IL2 IL2RG JAK2 KAT6B KMT2A MCL1 MLLT10 MPO NPM1 OPN1LW PAG1 PCBP4 PTGES3
RRAS RUNX1 RUNX1T1 SRSF2 TET2 TMED10 TP53 TPT1
